Organism: Xenopus tropicalis
Source: Gene Ontology annotations
Aspect: biological process
Evidence codes: IBA biological aspect of ancestor; IEA electronic annotation

Genes annotated directly (2):
- cln3 (ceroid-lipofuscinosis, neuronal 3): acts upstream of or within, IEA
- traf3 (TNF receptor associated factor 3): acts upstream of or within, IEA

Genes annotated directly: involved in, IBA (4):
- nedd8 (neural precursor cell expressed, developmentally down-regulated 8)
- rhobtb3 (Rho-related BTB domain containing 3)
- spop (speckle type POZ protein)
- spopl (speckle type POZ protein like)

Further genes annotated to more specific terms (11):
timp3 timp1 timp2 timp4 stub1 anxa2 LOC100494615 plgrkt serpine2 serpine1 xiap

GO term: regulation of proteolysis
Any process that modulates the frequency, rate or extent of the hydrolysis of a peptide bond or bonds within a protein.
Identifier: GO:0030162
Synonyms: regulation of peptidolysis
Parent terms: is a regulation of protein metabolic process
Regulates: regulates proteolysis
Child terms with annotated genes: negative regulation of proteolysis (8); positive regulation of proteolysis (3); regulation of membrane protein ectodomain proteolysis (4); regulation of protein processing (4)
